Compound: carbachol
Species: Homo sapiens
Database: DrugCentral

Targets (8):
- CHRNB2 (cholinergic receptor nicotinic beta 2 subunit): pKi 6.12; ion channel
- CHRM4 (cholinergic receptor muscarinic 4): pEC50 7.577; gpcr
- CHRM3 (cholinergic receptor muscarinic 3): agonist; mechanism of action; pEC50 8.699; gpcr
- CHRM1 (cholinergic receptor muscarinic 1): pEC50 8.523; gpcr
- CHRM5 (cholinergic receptor muscarinic 5): pEC50 8.097; gpcr
- CHRNA4 (cholinergic receptor nicotinic alpha 4 subunit): pKi 6.12; ion channel
- CHRNA7 (cholinergic receptor nicotinic alpha 7 subunit): pKi 4.18; ion channel
- CHRM2 (cholinergic receptor muscarinic 2): pEC50 7.921; gpcr
